Organism: Homo sapiens
Source: Harmonizome dataset DISEASES Text-mining Gene-Disease Association Evidence Scores
Set type: disease
Association: gene-disease associations from automated text-mining of biomedical literature
Measurement: association by text-mining

Genes (9):
- CLDN18 (claudin 18)
- GAST (gastrin)
- FH (fumarate hydratase)
- SYP (synaptophysin)
- CALB2 (calbindin 2)
- MUC5B (mucin 5B, oligomeric mucus/gel-forming)
- CYP21A2 (cytochrome P450 family 21 subfamily A member 2)
- ENO2 (enolase 2)
- PCNA (proliferating cell nuclear antigen)

Set: mucinous ovarian cystadenoma
